Relations of Homo sapiens DYSF in MSigDB transcription factor motif sets, through Pathway Commons

DYSF has its expression controlled by BACH1; BACH2; IL10; JUN; MEIS1; REPIN1; TGIF1.